# KIDNEY DISEASE

Organism: Homo sapiens
Source: Enrichr library Jensen DISEASES Experimental 2025
Set type: genes associated with a disease
Resource: http://diseases.jensenlab.org/

Genes (571):
OCSTAMP, ATF6B, GRK6, OVOL1, PRODH2, REV1, BUB1B, PLCB1, HLA-A, HLA-DRA, KIRREL2, PTGS2, OPRPN, SCAF8, RAPH1, NPAT, SHROOM3, RGS6, PKD1L3, KIR3DL2, POLR1C, RNLS, HOXD4, ZBTB12, PFDN4,
LY6G5C, DHODH, RPL29, POGLUT3, LYN, CASR, EFEMP2, ECEL1, ITGAM, FGF5, ZBTB4, SAYSD1, SIM1, TNFRSF13B, ZNF620, MPIG6B, CFH, KIR3DL1, ALLC, TNFSF13, MUC21, SCNN1G, NUCKS1, PRKAG2, TBPL1,
AGPAT5, LMAN2, MICALL2, RRAGD, FCRL3, ZNF843, ZEB2, HOXD9, HLA-DQB2, HLA-DQA2, HLA-DPB1, ATG16L1, UNCX, PSORS1C1, TNFSF8, RPP38, GPANK1, TNXB, CCDC158, EPAS1, CCDC187, WHR1, SLC13A3, SCNN1B, ATP6V1G2,
FNDC4, MYEOV, CARD9, MUC22, PSD4, DEFA6, SAG, SCARB1, COL4A4, RAB7A, NEU1, GP2, SLC28A1, DMPK, GABRR1, ACTRT3, TNFRSF10B, KRT6C, SLC44A4, DEFA3, HLA-DRB1, SLC2A10, UBC, CXCL1, CD28,
SAMD5, DDX39A, GPR4, NBPF3, AP1G1, PDE8A, C6orf47, LY75, GIPC1, MOB3C, COX6A2, SHBG, C4B, COMMD10, RPGRIP1L, ZC3H18, DDX1, PIGW, PPP1R11, GCKR, DCDC2C, TNF, LST1, IFT172, HLA-DOA,
POC1A, ITPR2, SLC39A7, NRBP1, EML2, PDILT, RPN1, APOL4, YJU2, DEFA1, SLC39A8, PFN3, SFTA2, AMPD3, DHRS11, ADAMTSL5, POLR2A, PBX2, FCRL4, DMBX1, STAP2, PLCB2, FAM171A1, DNLZ, FIBP,
ZCCHC24, MBD3, CELF2, KRT6A, RSPH14, ATP9B, CTSW, RPL39L, CLDN10, HSPB6, ADGRE5, ZNF821, KAT5, TP53RK, REEP3, TFAP2D, ITGAX, COLEC11, COL11A2, HP, DEFA5, CYP21A2, LSM2, DISP2, GTF2H4,
F12, DNAJB1, PRDM8, NPHS1, SLC22A3, NLRP2, HLA-DMA, GHRHR, PLA2R1, CYP24A1, TRAPPC3L, ST6GAL1, CAPZA2, EPHB6, DZIP1, PLK5, LTB, NOTCH4, MUCL3, TBX4, BCAS1, ZNHIT3, BTNL2, ASCC3, KCNK17,
RPL14, ARHGAP33, GATM, HSPA1L, PKN1, SLK, KRT5, KNSTRN, HLA-DPA1, TMIGD2, HLA-DQA1, C11orf65, RAB36, DEFA4, HSPA1B, OPA3, AGER, SLC30A4, NFATC1, ITGB6, GGNBP2, C9orf40, GPN1, SOFU1, TBC1D3F,
DSE, MPDU1, NFKBIL1, PAX8, AFF3, TCF19, NLRP7, ALPI, CCDC9B, CCHCR1, USP40, FTO, CSNK2B, ZNF474, IGF2R, FBP1, PSMB8, DUSP7, SEC16A, NFKBID, RAB29, UBE2J1, CEP170, UGT8, CALHM6,
HOXD11, GLP1R, SCGN, ACCSL, ZNF469, FCRL2, STAC, SH3PXD2A, ALPG, TAP2, MPRIP, SOX15, RNASET2, RAP1GAP, LY6G6D, COXFA4L3, GABRR2, PPIF, FCHO2, EGFL8, ZFAND2A, NSD1, SIX5, AOPEP, EIF4A1,
TRPV5, DDR1, SLC34A1, SAMD3, H2BC1, QPCTL, THADA, PAPOLG, TNFRSF10C, FSD1, SASH1, TRPV6, KCNK5, MUC7, ENTR1, NCOR2, HOXD3, NELFE, FAF1, TCF21, MANBA, FCAR, HOXD13, NID1, TMEM244,
HIBADH, CD68, MUS81, SDCCAG8, SLC41A1, UMOD, CXCL6, DAB2, SNCAIP, C2, APOL3, IST1, TAP1, DBN1, CHAF1A, SLC35G6, HSPA1A, POU2AF1, HCST, TCF3, LY6G6F, CFAP299, TRPM6, DEFA1B, RAB24,
ARIH2, PTGER1, NMT2, MYO19, GPSM1, MTMR3, MKNK1, TYROBP, C9, AGPAT1, ALPP, PM20D2, ENTPD3, RHOBTB2, PARM1, MYNN, GGA2, SEMA6A, PRRT1, NDUFB7, ANKRD6, HOXD10, POU5F1, DXO, MYH9,
KRT71, TMEM171, MUC12, RNF39, FKBPL, RGS14, NCR3, CLDN14, DDX39B, TNFSF4, QTMAN, INMT, HOXD8, ZFPM1, SHD, ZFP36L2, EVX2, PAK6, ACCS, HLA-DOB, TECR, TNFSF12, PHGR1, LIN37, ODF1,
APOL2, L3MBTL3, MARCHF1, PRELID1, KCNK16, BAG6, CD86, KRT82, CHST9, AQP1, AMBN, TEX48, RELA, PRR7, TBX2, CDKN2C, AKAP11, DMRTA2, BRD2, DGKD, SAT2, DGKH, NCR1, RHEB, AMTN,
ACSM5, HOXD12, ACSM2A, LRRIQ4, CCR6, KEL, LIPJ, SNX32, GRIK2, RREB1, MSH5, PHLPP2, ATP1B2, SLC45A3, SLC25A20, SLC22A2, PKD2, ATPAF1, BTG4, PIP5K1B, MEX3D, PPT2, LYST, HORMAD2, AIF1,
SAPCD1, ZNF619, SENP3, C1orf185, PRRC2A, ABHD16A, ABCG2, REL, WRAP53, XKR5, UQCR11, BCAS3, APOM, IL1RN, HLA-DRB5, GIPR, TRIM56, EPRS1, HOXD1, JMJD1C, FXR2, VAV3, TEX38, ATXN1L, FCRL5,
MRPS18A, DIS3L2, AP5B1, CHAF1B, LARP4B, CALHM4, APOL1, MFF, COL6A6, CCDC121, TNFSF15, SNAPC4, CARMIL1, PEBP4, MXD3, HSD17B8, CFL1, KRT85, RXRB, DPF3, VARS1, KCNT2, PUS10, MUC3A, TMEM174,
DUSP22, SNRPD2, ITGAD, ACBD7, CFHR3, ALDH7A1, GPSM3, ANKRD63, LY6G6C, SLC22A1, DDAH2, INAFM2, LRRC34, SSPN, ATM, SH3GL1, INPP5E, CFB, IRF4, MRM1, KIR2DL4, SERPINE1, KRT84, FBXO46, DIP2C,
PMPCA, LY6G5B, MARVELD3, C6orf15, SSR1, LRRC31, RNASEH2C, LRFN3, C4A, MPND, LTA, GRAMD2B, H2AC1, PSMB9, PROSER3, KRT75, PDLIM7, TXNL4B, VARS2, PM20D1, CCSER1, EFCAB14, PRKAR2A, NFKB1, CRY1,
DCDC1, MORC3, SAMD7, CSTA, STN1, KNCN, SLC17A1, HLA-C, EXT2, MINDY4, CLIC1, COL4A3, TFAP2B, HLA-B, EXPH5, IP6K2, ZMIZ1, PSORS1C2, APLP1, COL6A5, SLC30A10, DEFB1, SLC17A4, HPR, CPS1,
EHMT2, RNF5, TSBP1, ALPL, ZNF621, MUC17, COG7, TCF7L2, WDR72, MET, RNF141, KRT6B, KRTCAP3, GNAZ, TP53, RING1, HLA-DMB, CALHM5, ZNF512, PF4V1, IRF8
